Set: 12764384-Table2
Species: Homo sapiens
Database: Harmonizome dataset GeneSigDB Published Gene Signatures
Study: PMID:12764384
Link: http://genesigdb.org/genesigdb/signaturedetail.jsp?signatureId=12764384-Table2
Set type: PubMedID
Association: gene-PubMedID associations by PubMedID of publication reporting gene signature
Measurement: association by data aggregation

Genes (20):
HOXD10, HOXB5, HOXB7, HOXB9, HOXB3, HOXA7, HOXA5, HOXC4, HOXB6, HOXB4, HOXA6, HOXD11, HOXB1, HOXA4, HOXA11, HOXA1, HOXC6, HOXA9, HOXA3, HOXA10
